Structure: P5.p male
Species: Caenorhabditis elegans
Database: WormBase anatomy annotations
Description: descendent cell of P5, posterior, in male.
Identifier: WBbt:0008120
Parent terms: is a P5.p; is a hyp7 precursor cell

Genes expressed here (3):
- ref-2 (Zinc finger transcription factor ref-2): WBPaper00005355
- lin-17 (Frizzled-4): WBPaper00027345
- lin-39 (Homeobox protein lin-39): WBPaper00001767
